Organism: Schizosaccharomyces pombe
Source: Gene Ontology annotations
Aspect: biological process
Evidence codes: IBA biological aspect of ancestor; IC inferred by curator; IEA electronic annotation

Genes annotated directly (3):
- SPOM_SPCC285.04 (transthyretin/hydroxyisourate hydrolase domain-containing protein): involved in, IC
- uro1 (uricase): involved in, IBA; IEA
- dal2 (allantoicase): involved in, IC

GO term: urate catabolic process
The chemical reactions and pathways resulting in the breakdown of urate, the anion of uric acid, 2,6,8-trioxypurine.
Identifier: GO:0019628
Synonyms: urate breakdown; urate catabolism; urate degradation; uric acid catabolic process
Parent terms: is a small molecule catabolic process; is a urate metabolic process; is a purine-containing compound catabolic process
